GO term: determination of left/right asymmetry in nervous system
Species: Gallus gallus
Database: Gene Ontology annotations
Description: The establishment of the nervous system with respect to the left and right halves.
Identifier: GO:0035545
Parent terms: is a determination of left/right symmetry; part of nervous system development
Aspect: biological process
Evidence codes: IEA electronic annotation

Genes annotated directly (1):
- ZIC3 (Zic family member 3): involved in, IEA
